Organism: Homo sapiens
Source: DSigDB
Evidence: approved drug, ChEMBL activity

Targets (4):
- KCNH2 (potassium voltage-gated channel subfamily H member 2): Potency 31622.8 nM; Potency 5623.4 nM
- ATM (ATM serine/threonine kinase): Potency 28183.8 nM
- NFE2L2 (NFE2 like bZIP transcription factor 2): Potency 66824.2 nM
- RORC (RAR related orphan receptor C): Potency 33491.5 nM

Compound: mitotane
